# RVS167

Organism: Saccharomyces cerevisiae
Source: YeastEnrichr library PPI Hubs BioGRID 2018
Set type: interaction partners of the named gene

Genes (210):
ABP1, ACF2, ACF4, ACT1, AIM21, AIM3, AIM34, ALY2, APP1, ARC40, ARG1, ASR1, BAR1, BCY1, BNI1, BRE2, BRN1, BSP1, BUB1, BUD3, CDC33, CDC55, CDC6, CMD1, COA4,
COR1, COX20, CRM1, CRN1, CSA1, CSM1, CTF3, CTI6, DBF4, DBP10, DED1, DID4, DNF3, DPB3, DSS1, ECM29, ECM30, ERT1, ESF1, ESP1, EXO70, FPT1, FUS3, GDH3, GFD2,
GIM3, GIS2, GPN3, GRS1, GRS2, GTS1, GUT1, GYL1, GYP5, HCA4, HIF1, HNT1, HOM6, HSP104, HUA1, HUA2, IDH1, IDH2, ILV5, INN1, INP53, IOC3, IPL1, IRE1, ISA1,
IVY1, KAP122, KGD2, KIN2, KIP1, KRS1, KTI11, LAS17, LCP5, LIF1, LIP5, LPD1, LSB3, LYS12, MCM6, MEF2, MET10, MET18, MET4, MKK2, MLC1, MOB1, MTC3, MUS81, MYO3,
MYO5, NAB2, NCP1, NSR1, PCL1, PCL2, PCL9, PEF1, PFK1, PFK2, PFS1, PHO84, PHO85, PMI40, PMT1, POL32, PPZ1, PRE10, PRP28, PSE1, PUF3, RAD1, RAD23, RAD33, RAD34,
RIE1, RPB9, RPC40, RPC82, RPL19B, RPL36B, RPL40A, RPN11, RPT5, RRP3, RRP7, RSP5, RTG2, RTT106, RUP1, RVB2, RVS161, RVS167, SAC6, SAE2, SAK1, SAT4, SAW1, SCD5, SCM3,
SDD3, SEC10, SEC21, SEC7, SEC8, SES1, SGT1, SGV1, SHP1, SLA1, SLA2, SLF1, SLK19, SLN1, SLX8, SMI1, SNN1, SNX3, SPS1, SPT10, SPT21, SPT7, SRP54, SRV2, SSA1,
SSB2, STD1, SUI1, SWD2, SYF1, TBS1, TDA7, TED1, TFC6, TPA1, TRP5, UBC, UBI4, UBP14, UBP6, UBP7, URA7, UTP15, UTP6, VAM6, VPS1, VPS15, VRP1, YBP2, YCK2,
YCR043C, YCS4, YHL008C, YJR115W, YPL077C, YPL216W, YRB2, YRF1-1, YSC84, ZDS2
